# 1-(alpha-Methyl-4-(2-methylpropyl)benzeneacetate)-beta-D-Glucopyranuronic acid

Organism: Homo sapiens
Source: Harmonizome dataset HMDB Metabolites of Enzymes
Set type: metabolite
Association: protein-metabolite associations by manual literature curation
Measurement: association by literature curation

Genes (18):
GUSB, UGT1A1, UGT1A10, UGT1A3, UGT1A4, UGT1A5, UGT1A6, UGT1A7, UGT1A8, UGT1A9, UGT2A1, UGT2A3, UGT2B11, UGT2B15, UGT2B17, UGT2B28, UGT2B4, UGT2B7

Link: http://www.hmdb.ca/metabolites/HMDB10343
